Organism: Homo sapiens
Source: Enrichr library Rare Diseases AutoRIF ARCHS4 Predictions
Set type: genes associated with a disease
Resource: https://amp.pharm.mssm.edu/geneshot/

Genes (200):
ACVR2B, ADAMTS7, ADAMTSL3, ADGRL2, AGPAT4, ALDH7A1, ARHGEF40, ARID3B, AS3MT, ATP5MC2, AUTS2, BCL9, BEX3, BOC, BTBD7P1, CA14, CA5A, CACHD1, CBX1, CBX2, CCDC34, CDH2, CDON, CECR2, CENPV,
CHD7, CHST6, CLDN6, COL26A1, COL2A1, COL4A5, COL4A6, COL9A1, CPT1C, CRB2, CSRP2, CTBP2, DBN1, DHFR, DNMT3A, DRAXIN, EFS, ENAH, EPHB2, EXTL3, FAM124A, FBN3, FBXL7, FGFBP3, FGFR1,
FGFR2, FIGN, FJX1, FOXG1, FZD2, FZD3, FZD7, GAS1, GJC1, GLI2, GLI3, GPC4, GPR173, GTF2IRD1, GULP1, HERC2P5, HERC2P8, HIP1, HMGA2, HNRNPA0, HNRNPA1, HNRNPA1P54, HNRNPA3P4, HUNK, IGDCC3,
IGF2BP1, IGF2BP2, IGF2BP3, IGFBP2, IL17RD, ILDR2, JAM3, KNOP1, LAMTOR5P1, LHX2, LIN28A, LIN28B, LOC102724560, LRRN1, LUC7L3, MARCKSL1, MDK, MEST, MEX3A, MFAP2, MGAT4C, MID1, MIDN, MIR1915HG, MYH10,
NASP, NDUFV3, NFATC4, NINL, NLGN2, NR2F1, NT5DC2, NXN, NYNRIN, PCGF2, PCLAF, PHC1, PHIP, PIF1, PLCXD1, PLEKHA5, PLEKHG4B, POU2F1, POU3F3, PRDM16, PRTG, PSIP1, PTCH1, RBPMS, RCN2,
RCOR2, RGMA, RILPL1, RND2, RNFT2, RP11-1109M24.7, RP11-231P20.2, RPL37A, RPL41, RPS19, SALL1, SALL2, SALL3, SBF2, SBK1, SCUBE1, SDK2, SEMA6A, SEPHS1, SFRP1, SFRP2, SKIDA1, SLC7A3, SMARCC1, SMO,
SNRPD1, SOX1, SOX12, SOX2, SOX21, SOX3, SP8, SRGAP3, ST13P13, TCF7L1, TEAD2, TENM3, TENM4, TIMELESS, TLE1, TMEM97, TMEM98, TMSB15A, TPBG, TRIM24, TRIM71, TSPAN18, TYRO3, USP49, VANGL2,
VRTN, WSCD1, WTIP, ZBTB8A, ZBTB8B, ZFHX4, ZFTA, ZIC2, ZIC5, ZMYM3, ZNF219, ZNF26, ZNF423, ZNF445, ZNF462, ZNF521, ZNF532, ZNF608, ZNF618, ZNF738, ZNF793, ZNF8, ZNF850, ZNRF3, ZSCAN10

Gene list: Polydactyly preaxial type 1
